adult-onset Still's disease
Homo sapiens, DISEASES (Jensen lab), experiments channel; confidence from 1 to 5

A rheumatoid arthritis that is characterized by high fevers, rash, sore throat and joint pain.

Identifier: DOID:14256
Synonyms: adult-onset Still disease; adult-onset Stills disease
Parent terms: is a rheumatoid arthritis

Genes annotated directly (2):
- CSF1 (colony stimulating factor 1): confidence 1, TIGA
- AHCYL1 (adenosylhomocysteinase like 1): confidence 1, TIGA
